Organism: Bos taurus
Source: Gene Ontology annotations
Aspect: biological process
Evidence codes: IEA electronic annotation

Genes annotated directly (1):
- KLF9 (KLF transcription factor 9): involved in, IEA

GO term: cellular response to cortisol stimulus
Any process that results in a change in state or activity of a cell (in terms of movement, secretion, enzyme production, gene expression, etc.) as a result of a cortisol stimulus. Cortisol is the major natural glucocorticoid synthesized in the zona fasciculata of the adrenal cortex; it affects the metabolism of glucose, protein, and fats and has appreciable mineralocorticoid activity. It also regulates the immune system and affects many other functions.
Identifier: GO:0071387
Synonyms: cellular response to hydrocortisone stimulus
Parent terms: is a response to cortisol; is a cellular response to glucocorticoid stimulus; is a cellular response to alcohol; is a cellular response to ketone
